Organism: Homo sapiens
Source: Harmonizome dataset GAD Gene-Disease Associations
Set type: disease
Association: gene-disease associations curated from genetic association studies
Measurement: genetic association by data aggregation from genome-wide association and other genetic association studies

Genes (13):
- AFG2A (AAA ATPase AFG2A)
- CAMK1D (calcium/calmodulin dependent protein kinase ID)
- CDH13 (cadherin 13)
- CWF19L2 (CWF19 like cell cycle control factor 2)
- DLG2 (discs large MAGUK scaffold protein 2)
- FRMD6 (FERM domain containing 6)
- LMBR1 (limb development membrane protein 1)
- MAPK10 (mitogen-activated protein kinase 10)
- MSRB3 (methionine sulfoxide reductase B3)
- PDE4D (phosphodiesterase 4D)
- PRKCH (protein kinase C eta)
- RBFOX1 (RNA binding fox-1 homolog 1)
- ROBO2 (roundabout guidance receptor 2)

Set: calcium-binding proteins
disease cluster belonging to disease group metabolic (Genetic Association Database)
